cation transmembrane transporter activity
Homo sapiens, Harmonizome dataset GO Molecular Function Annotations 2015

Catalysis of the transfer of cation from one side of the membrane to the other. (Gene Ontology, GO_0008324)

Link: http://amigo.geneontology.org/amigo/term/GO:0008324
Set type: molecular function

Genes (585):
ABCB11, ABCC8, ABCC9, ANO1, ANO10, ANO6, AOC1, AOC3, AQP1, ASIC1, ASIC2, ASIC3, ASIC4, ASIC5, ATOX1, ATP12A, ATP1A1, ATP1A2, ATP1A3, ATP1A4, ATP1B1, ATP1B2, ATP1B3, ATP1B4, ATP2A1,
ATP2A2, ATP2A3, ATP2B1, ATP2B2, ATP2B3, ATP2B4, ATP2C1, ATP2C2, ATP4A, ATP4B, ATP5F1A, ATP5F1B, ATP5F1C, ATP5F1D, ATP5F1E, ATP5MC1, ATP5MC2, ATP5MC3, ATP5ME, ATP5MG, ATP5MGL, ATP5PB, ATP5PD, ATP5PF, ATP5PO,
ATP6AP1, ATP6AP1L, ATP6V0A1, ATP6V0A2, ATP6V0A4, ATP6V0B, ATP6V0C, ATP6V0D1, ATP6V0D2, ATP6V0E1, ATP6V0E2, ATP6V1A, ATP6V1B1, ATP6V1B2, ATP6V1C1, ATP6V1C2, ATP6V1E1, ATP6V1E2, ATP6V1F, ATP6V1G1, ATP6V1G2, ATP6V1G3, ATP6V1H, ATP7A, ATP7B,
ATP8A1, AZIN2, CACFD1, CACNA1A, CACNA1B, CACNA1C, CACNA1D, CACNA1E, CACNA1F, CACNA1G, CACNA1H, CACNA1I, CACNA1S, CACNA2D1, CACNA2D2, CACNA2D3, CACNA2D4, CACNB1, CACNB2, CACNB3, CACNB4, CACNG1, CACNG2, CACNG3, CACNG4,
CACNG5, CACNG6, CACNG7, CACNG8, CALHM1, CALHM2, CALHM3, CALHM4, CALHM5, CALHM6, CATSPER1, CATSPER2, CATSPER3, CATSPER4, CCS, CCT8L2, CHRNA1, CHRNA10, CHRNA2, CHRNA3, CHRNA4, CHRNA5, CHRNA6, CHRNA9, CHRNB1,
CHRNB2, CHRNB3, CHRNB4, CHRND, CHRNE, CHRNG, CLDN16, CNGA1, CNGA2, CNGA3, CNGA4, CNGB1, CNGB3, COA6, COX10, COX11, COX15, COX4I1, COX4I2, COX5A, COX5B, COX6A1, COX6A2, COX6B1, COX6B2,
COX6C, COX7A1, COX7A2, COX7A2L, COX7B, COX7B2, COX7C, COX8A, COX8C, COXFA4, CUL5, CYB5A, DENND5A, DENND5B, DMAC2L, FKBP1B, FXYD2, FXYD4, GAR1, GAS6, GPM6A, GRIN1, GRIN2A, GRIN2B, GRIN2C,
GRIN3A, GRIN3B, GRM7, HCN1, HCN2, HCN3, HCN4, HPN, HTR3A, HTR3B, HVCN1, IL1RAPL1, ITGAV, ITPR1, ITPR2, ITPR3, JPH2, JPH3, KCNA1, KCNA10, KCNA2, KCNA3, KCNA4, KCNA5, KCNA6,
KCNA7, KCNAB1, KCNAB2, KCNAB3, KCNB1, KCNB2, KCNC1, KCNC2, KCNC3, KCNC4, KCND1, KCND2, KCND3, KCNE1, KCNE2, KCNE3, KCNE4, KCNE5, KCNF1, KCNG1, KCNG2, KCNG3, KCNG4, KCNH1, KCNH2,
KCNH3, KCNH4, KCNH5, KCNH6, KCNH7, KCNH8, KCNIP1, KCNIP2, KCNIP3, KCNIP4, KCNJ1, KCNJ10, KCNJ11, KCNJ12, KCNJ13, KCNJ14, KCNJ15, KCNJ16, KCNJ2, KCNJ3, KCNJ4, KCNJ5, KCNJ6, KCNJ8, KCNJ9,
KCNK1, KCNK10, KCNK12, KCNK13, KCNK15, KCNK16, KCNK17, KCNK18, KCNK2, KCNK3, KCNK4, KCNK5, KCNK6, KCNK7, KCNK9, KCNMA1, KCNMB1, KCNMB2, KCNMB3, KCNMB4, KCNN1, KCNN2, KCNN3, KCNN4, KCNQ1,
KCNQ2, KCNQ3, KCNQ4, KCNQ5, KCNS1, KCNS2, KCNS3, KCNT1, KCNT2, KCNU1, KCNV1, KCNV2, LOXHD1, MAGT1, MCOLN1, MCU, MMGT1, MRS2, MS4A12, MT-ATP6, MT-ATP8, MT-CO1, MT-CO2, MT-CO3, MT-CYB,
MTMR6, NALCN, NCS1, NIPA1, NIPA2, NIPAL1, NIPAL2, NIPAL3, NIPAL4, NNT, NOX1, NOX5, OAZ3, OCA2, OPRM1, ORAI1, P2RX1, P2RX2, P2RX3, P2RX4, P2RX5, P2RX6, P2RX7, PANX1, PDE2A,
PIEZO1, PIEZO2, PKD1, PKD1L1, PKD1L3, PKD2, PKD2L1, PKD2L2, PKDREJ, PSEN1, RASA3, REST, RHAG, RHBG, RHCE, RHCG, RHD, RYR1, RYR2, RYR3, SCN10A, SCN11A, SCN1A, SCN1B, SCN2A,
SCN2B, SCN3A, SCN3B, SCN4A, SCN4B, SCN5A, SCN7A, SCN8A, SCN9A, SCNN1A, SCNN1B, SCNN1D, SCNN1G, SERINC1, SERINC2, SERINC3, SERINC5, SHROOM2, SLC10A1, SLC10A2, SLC10A3, SLC10A4, SLC10A5, SLC10A6, SLC11A1,
SLC11A2, SLC12A1, SLC12A2, SLC12A3, SLC12A4, SLC12A5, SLC12A6, SLC12A7, SLC12A9, SLC13A1, SLC13A2, SLC13A3, SLC13A4, SLC13A5, SLC15A1, SLC15A2, SLC15A4, SLC17A2, SLC17A3, SLC17A4, SLC17A5, SLC17A7, SLC18A2, SLC18A3, SLC1A1,
SLC1A2, SLC1A3, SLC1A4, SLC1A5, SLC1A6, SLC1A7, SLC20A1, SLC20A2, SLC22A1, SLC22A13, SLC22A14, SLC22A16, SLC22A2, SLC22A3, SLC22A4, SLC22A5, SLC22A8, SLC23A1, SLC23A2, SLC24A1, SLC24A2, SLC24A3, SLC24A4, SLC24A5, SLC25A15,
SLC25A17, SLC25A29, SLC25A37, SLC25A42, SLC28A1, SLC28A2, SLC28A3, SLC2A10, SLC2A9, SLC30A1, SLC30A10, SLC30A2, SLC30A3, SLC30A4, SLC30A5, SLC30A6, SLC30A7, SLC30A8, SLC30A9, SLC31A1, SLC31A2, SLC32A1, SLC33A1, SLC33A2, SLC34A2,
SLC34A3, SLC35A1, SLC35A2, SLC35A3, SLC35A4, SLC35A5, SLC36A1, SLC36A2, SLC36A3, SLC38A1, SLC38A3, SLC38A5, SLC38A7, SLC39A1, SLC39A10, SLC39A11, SLC39A12, SLC39A13, SLC39A14, SLC39A2, SLC39A3, SLC39A4, SLC39A5, SLC39A6, SLC39A7,
SLC39A8, SLC39A9, SLC3A2, SLC40A1, SLC41A1, SLC41A2, SLC41A3, SLC44A1, SLC44A2, SLC47A1, SLC4A10, SLC4A11, SLC4A4, SLC4A5, SLC4A7, SLC4A8, SLC4A9, SLC5A1, SLC5A2, SLC5A5, SLC5A6, SLC5A7, SLC66A1, SLC6A1, SLC6A11,
SLC6A12, SLC6A13, SLC6A14, SLC6A15, SLC6A16, SLC6A17, SLC6A18, SLC6A19, SLC6A2, SLC6A20, SLC6A3, SLC6A4, SLC6A5, SLC6A6, SLC6A7, SLC6A8, SLC6A9, SLC7A1, SLC7A10, SLC7A2, SLC7A3, SLC7A8, SLC8A1, SLC8A2, SLC8A3,
SLC8B1, SLC9A1, SLC9A2, SLC9A3, SLC9A4, SLC9A5, SLC9A6, SLC9A7, SLC9A8, SLC9A9, SLC9B1, SLC9B2, SLC9C1, SLC9C2, SLC9D1, STIM2, SURF1, TCIRG1, TMC1, TMC2, TMEM266, TMEM37, TMEM38A, TMEM38B, TMEM63C,
TPCN1, TPCN2, TRAPPC10, TRPA1, TRPC1, TRPC3, TRPC4, TRPC5, TRPC6, TRPC7, TRPM1, TRPM2, TRPM3, TRPM4, TRPM5, TRPM6, TRPM7, TRPM8, TRPV1, TRPV2, TRPV3, TRPV4, TRPV5, TRPV6, TTYH1,
TUSC3, UQCR10, UQCR11, UQCRC1, UQCRFS1, UQCRH, UQCRQ, ZDHHC13, ZDHHC17, ZP3
